# levomilnacipran

Organism: Rattus norvegicus
Source: DrugCentral

Targets (8):
- Slc6a4 (solute carrier family 6 member 4): pKi 8.07; transporter
- Grin2d (glutamate ionotropic receptor NMDA type subunit 2D): pIC50 5.2; ion channel
- Grin3a (glutamate ionotropic receptor NMDA type subunit 3A): pIC50 5.2; ion channel
- Grin2b (glutamate ionotropic receptor NMDA type subunit 2B): pIC50 5.2; ion channel
- Grin1 (glutamate ionotropic receptor NMDA type subunit 1): pIC50 5.2; ion channel
- Grin3b (glutamate ionotropic receptor NMDA type subunit 3B): pIC50 5.2; ion channel
- Grin2c (glutamate ionotropic receptor NMDA type subunit 2C): pIC50 5.2; ion channel
- Grin2a (glutamate ionotropic receptor NMDA type subunit 2A): pIC50 5.2; ion channel
